Organism: Arabidopsis thaliana
Source: Gene Ontology annotations
Aspect: molecular function
Evidence codes: IBA biological aspect of ancestor; IEA electronic annotation

Genes annotated directly: enables, IEA; IBA (6):
AT1G48160 AT1G67650 AT1G67680 ATHSRP54A AT5G49500 AT1G48900

Genes annotated directly: enables, IEA (4):
AT2G43640 AT3G49100 AT5G61970 CPSRP54

GO term: 7S RNA binding
Binding to a 7S RNA, the RNA component of the signal recognition particle (SRP).
Identifier: GO:0008312
Parent terms: is a RNA binding
